# regulation of endothelial cell apoptotic process (GO:2000351)

Organism: Homo sapiens
Source: miEAA, GO Annotations mature

microRNAs (1):
hsa-miR-106b-5p
